Organism: Mus musculus (genes given as human orthologs)
Source: Harmonizome dataset MPO Gene-Phenotype Associations
Set type: phenotype
Association: gene-phenotype associations from phenotyping studies of knockout mice
Measurement: association by various assays depending on phenotype

Genes (34):
CBY1, TTLL1, PSTPIP2, SH3PXD2B, FGFR1, TGIF1, EYA4, PLA2G3, DPCD, SALL4, MUC5B, VDR, TP73, KIF27, MECOM, CHD7, STK36, E2F4, LAMC2, RPL38, PHEX, RAG1, IDUA, DNAH5, ISL1,
FBXO11, JAK1, KCNA1, TBX1, ULK4, WDR1, NAGLU, IL22, CTNNB1

Gene list: ear inflammation
local accumulation of fluid, plasma proteins and leukocytes in the ear (Mammalian Phenotype Ontology, MP_0001849)
Link: http://www.informatics.jax.org/searches/Phat.cgi?id=MP:0001849
